AAGCUCG
Mus musculus, miEAA, miRBase Seed family mature

microRNAs (2):
mmu-miR-99b-3p, mmu-miR-99a-3p
